# Naxos disease

Organism: Xenopus tropicalis
Source: Alliance of Genome Resources disease annotations
Evidence codes: IEA electronic annotation

A nonepidermolytic palmoplantar keratoderma that is characterized by palmoplantar keratoderma, woolly hair and arrhythmogenic right ventricular cardiomyopathy and that has material basis in homozygous mutation in the plakoglobin gene on chromosome 17q21.

Associated genes (1):
- jup (junction plakoglobin): implicated via orthology, IEA based on JUP (Hsa)

Identifier: DOID:0080551
Synonyms: arrhythmogenic right ventricular cardiomyopathy with skin, hair, and nail abnormalities; keratosis palmoplantaris with arrhythmogenic cardiomyopathy; Mal de Naxos; NXD; palmoplantar keratoderma with arrhythmogenic right ventricular cardiomyopathy and woolly hair; woolly hair, palmoplantar keratoderma, and cardiac abnormalities
Parent terms: is a nonepidermolytic palmoplantar keratoderma; is a arrhythmogenic right ventricular cardiomyopathy; is a hair disease
